Organism: Homo sapiens
Source: Gene Ontology annotations
Aspect: molecular function
Evidence codes: EXP inferred from experiment; IDA direct assay; IMP mutant phenotype

Genes annotated directly (2):
- S100A7 (S100 calcium binding protein A7): enables, IDA PMID:15568027
- SLC39A4 (solute carrier family 39 member 4): enables, IMP PMID:25882556; EXP PMID:30793391

GO term: zinc ion sequestering activity
Binding to a zinc ion to prevent it from interacting with other partners or to inhibit its localization to the area of the cell or complex where it is active.
Identifier: GO:0140486
Parent terms: is a metal ion sequestering activity
